# iris morphogenesis (GO:0061072)

Organism: Rattus norvegicus
Source: miEAA, GO Annotations indirect mature

microRNAs (2):
- rno-miR-206-3p
- rno-miR-433-3p
